Signature: Lymphoma_Martinez03_15genes_BlastedVariant
Species: Homo sapiens
Database: GeneSigDB
Description: Figure 3b  Gene expression signature for mutated blasted variant (B)
Tissue: Lymphoma
Study organism: Human
Platform: Custom cDNA Array
Source paper: PMID 14678979, figure3b1

Genes (11):
- UBE2I (ubiquitin conjugating enzyme E2 I)
- (B)
- IL6R (interleukin 6 receptor)
- PLAT (plasminogen activator, tissue type)
- TOP1 (DNA topoisomerase I)
- CASP7 (caspase 7)
- C5 (complement C5)
- RAB27A (RAB27A, member RAS oncogene family)
- TXK (TXK tyrosine kinase)
- SEMA4D (semaphorin 4D)
- EPS15 (epidermal growth factor receptor pathway substrate 15)
